# Exercise-induced angina

Organism: Homo sapiens
Source: DisGeNET, all sources
Class: Sign or Symptom

Score below 0.1, mostly text-mined (7):
CALCA CD36 HIF1A ITGB3 PTX3 S100A12 THBD

UMLS: C0577698
